Organism: Homo sapiens
Source: Harmonizome dataset CTD Gene-Chemical Interactions
Set type: chemical
Association: gene-chemical associations by manual literature curation
Measurement: association by literature curation

Genes (11):
MAPK3, PRL, UGT1A1, ADRB1, ADRB2, UGT2B7, NPPA, AVP, AGT, REN, MAPK1

Gene list: Labetalol
A secondary amino compound formally derived from ammonia by replacing two of the hydrogens by 2-(3-carbamoyl-4-hydroxyphenyl)-2-hydroxyethyl and 4-phenylbutan-2-yl groups. It is an adrenergic antagonist used to treat high blood pressure. (Chemical Entities of Biological Interest Ontology, CHEBI_6343)
Link: http://ctdbase.org/detail.go?type=chem&acc=D007741
